Relations of Homo sapiens NIM1K in curated interaction databases, through Pathway Commons

NIM1K interacts with APP (BioGRID) [PMID 21832049]; AURKB (IntAct/BioGRID) [PMID 29568061]; BASP1 (IntAct/BioGRID) [PMID 32707033]; DDX39A (BioGRID) [PMID 32393512]; DNAJB6 (IntAct/BioGRID) [PMID 32707033]; PDE6D (IntAct/BioGRID) [PMID 32707033]; RACK1 (IntAct/BioGRID) [PMID 32707033]; SEPTIN9 (IntAct/BioGRID) [PMID 32707033].